PMC4537001-oncotarget-06-13088-s001.pdf-17-AHCTF1 AHCTF1
Homo sapiens, Enrichr library Rummagene transcription factors

Study: PMC4537001
Set type: gene sets mined from supplementary tables of open-access papers
Resource: https://rummagene.com/

Genes (15):
ANKRD10, EEF1A1, EEF1A1P5, EXOG, GIPR, GUF1, IGSF8, KIFC3, MRPS22, MTMR2, PCBP1, PRKAG2, RTN4, SEC31B, SEPTIN5
